Organism: Homo sapiens
Source: Harmonizome dataset GO Biological Process Annotations 2023
Set type: biological process
Association: gene-biological process associations from curated gene annotations
Measurement: association by literature curation

Genes (21):
ARF4, AVPR1B, FGFR1, HRAS, KIT, PDGFRB, PDGFRA, APOC2, FGFR3, ESR1, CCL5, ABL2, FGF2, PDPK1, PLAA, GNA13, ARL1, AGTR1, PLA2G5, FGFR2, FLT1

Set: positive regulation of phospholipase activity
Any process that increases the frequency, rate or extent of phospholipase activity, the hydrolysis of a phospholipid. (Gene Ontology, GO_0010518)
Link: http://amigo.geneontology.org/amigo/term/GO_0010518
